# mitogen-activated protein kinase kinase kinase binding

Organism: Caenorhabditis elegans
Source: Gene Ontology annotations
Aspect: molecular function
Evidence codes: IPI physical interaction

Binding to a mitogen-activated protein kinase kinase kinase, a protein that can phosphorylate a MAP kinase kinase.

Genes annotated directly (8):
- tap-1 (TGF-beta-activated kinase 1 and MAP3K7-binding protein 1): enables, IPI with mom-4 PMID:10391246; IPI with mom-4 PMID:11323434
- shc-1 (SHC-transforming protein homolog 1): enables, IPI with mlk-1 PMID:23072806
- tpa-1 (Protein kinase C-like 1): enables, IPI with mlk-1 PMID:23072806
- rpm-1 (E3 ubiquitin-protein ligase rpm-1): enables, IPI with dlk-1 PMID:15707898
- mkk-4 (MAP kinase kinase mkk-4): enables, IPI with UniProtKB:Q7L7X3 PMID:11733138
- sek-1 (Dual specificity mitogen-activated protein kinase kinase sek-1): enables, IPI with nsy-1 PMID:11751572
- svh-2 (Tyrosine-protein kinase receptor svh-2): enables, IPI with mlk-1 PMID:22388962
- max-2 (Serine/threonine-protein kinase max-2;non-specific serine/threonine protein kinase): enables, IPI with mlk-1 PMID:20008556

Identifier: GO:0031435
Synonyms: MAPKKK binding
Parent terms: is a protein kinase binding
